# semaphorin-plexin signaling pathway

Organism: Homo sapiens
Source: miEAA, miRPathDB GO Biological process mature

microRNAs (4):
- hsa-miR-200c-3p
- hsa-miR-206
- hsa-miR-218-5p
- hsa-miR-1-3p
